Organism: Homo sapiens
Source: miEAA, miRPathDB GO Biological process mature

microRNAs (2):
- hsa-miR-145-5p
- hsa-miR-503-3p

microRNA set: isotype switching to IgG isotypes
